Organism: Sus scrofa
Source: singleCellBase
Tissue: Skeletal muscle

Markers, PMID 32331484 (2):
CD44 ITGB1

Cell type: Mesenchymal cells, Skeletal muscle
Papers: Association Analysis of Single-Cell RNA Sequencing and Proteomics Reveals a Vital Role of Ca 2+ Signaling in the Determination of Skeletal Muscle Development Potential
